Organism: Homo sapiens
Source: Harmonizome dataset Pathway Commons Protein-Protein Interactions
Set type: interacting protein
Association: protein-protein associations from low-throughput or high-throughput protein-protein interaction data
Measurement: association by data aggregation

Genes (10):
SSPN, SGCG, SGCA, SGCD, SGCZ, TRIM63, SGCE, DTNA, UBC, NRF1

Gene set: SGCB
sarcoglycan, beta (43kDa dystrophin-associated glycoprotein). This gene encodes a member of the sarcoglycan family. Sarcoglycans are transmembrane components in the dystrophin-glycoprotein complex which help stabilize the muscle fiber membranes and link the muscle cytoskeleton to the extracellular matrix. Mutations in this gene have been associated with limb-girdle muscular dystrophy.[provided by RefSeq, Oct 2008] (NCBI Entrez Gene Database, 6443)
Link: http://www.ncbi.nlm.nih.gov/gene/6443
